Organism: Homo sapiens
Source: Enrichr library CCLE Proteomics 2020
Set type: proteins with high abundance in a cell line or tissue by mass spectrometry
Resource: https://portals.broadinstitute.org/ccle

Genes (279):
MRPS22, HNRNPL, PLBD2, MED10, SARS2, TNNT2, MESD, KGD4, IDH3G, CALU, CCDC71L, TMOD1, KDM7A, ADPGK, HADHB, TSKU, LCN2, SLC43A2, B3GLCT, DYNLL2, PITRM1, DLD, RP2, FAM3C, P4HB,
ERP29, PICALM, IDH2, GUSB, BUD13, PLXNB2, MIMS1, LAMTOR3, CALR, COXFA4L3, CTSA, IFI6, TTC39A, COX5B, OPA1, ENPP5, NDUFB9, GOLPH3, HFE, C1RL, A2ML1, MRPL40, MANEA, MAVS, SLC17A5,
GIPC2, HTRA2, TMEM41A, PMEPA1, PHF14, TMF1, TNFRSF21, CMTM6, PDCD1LG2, SYTL4, SLC39A6, RHBDD1, COX6A1, PROM2, TSPAN6, CALHM5, SUCLG1, MED12L, ADGRG1, GBA1, ITGAV, MRPL43, SPCS1, SOD2, PSAP,
ADGRE2, COL7A1, ARL6IP5, MSLN, SCAP, HSD17B10, MDH2, PTGIS, SDF2, CPD, PIP4P1, EFHD1, SMCHD1, JMJD8, TPST1, LRFN3, ATP7A, BOLA3, SNRPG, ITGB6, CRB3, FAM194C, EMC8, XRCC3, TSPO,
NDUFV3, SLC12A7, SLC15A4, STEAP1, CTSC, LRPAP1, MLXIPL, CTSH, ACAN, SLC37A1, ATMIN, TEX15, MRPL39, PYCR2, MRPS7, HINT2, CEP290, DHRS3, MED21, NOTCH2NLA, GRN, GGT5, YJU2B, PDCD6, AKR1B1,
UQCC3, WFDC2, ETV6, LDB3, ZNF445, FAM20B, RPUSD1, RNPS1, HIBADH, PAQR7, FLOT1, PEX10, SMURF1, CTSV, PCYOX1, SSR1, CD274, ABO, MYL11, SCP2, GNS, ENDOD1, DNAJB11, MGP, GORASP1,
DNASE2, IL10RB, CLPTM1L, GFM1, CNPY3, MED31, COL16A1, ANKRD24, NFU1, TM7SF3, CXCL1, SKAP2, ZNF606, ARHGAP31, AK3, C1QBP, GPR180, PBXIP1, NUP153, BPHL, LIN7C, DAZAP1, GTF3C6, KCNK6, COX5A,
MGST1, TDRKH, GRB14, FAHD2B, MUC1, KLHDC7B, MRPL46, SERPINA3, GUCY1A1, METTL17, MELTF, RTN2, CCDC144A, AZI2, PIGH, CNNM3, ITGB1, GCSH, PDIA6, HMGCL, ZSCAN31, MMP7, C3, TXNDC5, NIT1,
ITGA4, ANO9, NPTN, DLAT, TEX9, ACOT13, SUCLG2, RARRES1, FLOT2, BST1, MCAT, P2RX4, PTPRB, MYH3, HYOU1, ATF6B, GALNS, GLB1, PTP4A2, PDK3, APC2, IL17RD, SLC35A2, PLEKHG4B, USP12,
IFT38, NCEH1, HNRNPUL1, GJB2, VTCN1, CENPT, CD59, CXCL5, ERMP1, TOMM40, CD109, CEP57, SLC71A2, USP43, RBM7, PLEKHG5, SF3B2, CNTNAP3, PDZK1IP1, PLSCR3, PLCH1, MED1, GLB1L, LGALS3BP, RNF167,
SACK1E, NUP42, CDK5RAP2, MANBAL, LAMTOR2, TOR1B, MUC6, GSTK1, HEXA, DIABLO, CSGALNACT1, FMO5, SLC44A1, GOLGA8H, SDHAF2, MFSD1, MRPL27, COX7A2, RNF13, OXCT1, FAM20C, ACTBL2, VSIG10, MRPL12, ACADVL,
SNRNP27, NEIL1, SLC5A6, NCCRP1

Set: CAL851 BREAST TenPx07
